ICAM1 (Homo sapiens): relations recorded in MSigDB transcription factor motif sets

ICAM1 has its expression controlled by EBF2; HMGA1; PAX2; REL [PMID 23114885]; RELA [PMID 10760263, 23114885, 24436987, 24513509, 29329563, 35724838]; STAT3 [PMID 11084045, 11356008, 15735721, 16081048, 16606674, 18065416 and 4 more]; STAT5A; STAT5B; STAT6.